Phenotype: dilated respiratory conducting tube
Species: Rattus norvegicus
Database: Rat Genome Database, Mammalian Phenotype annotations
Description: expansion or widening of the lumen of one or more of the tubes of the respiratory system that allow passage of air from the trachea to the alveoli of the lungs
Identifier: MP:0010856
Synonyms: dilated conducting airway; dilated conducting airways; dilated respiratory conducting tubes; enlarged conducting air space; enlarged conducting air spaces; enlarged conducting airway
Parent terms: is a abnormal respiratory conducting tube morphology

Genes whose perturbation gives this phenotype (1):
- Rab38 (RAB38, member RAS oncogene family): PMID:19897744
